Organism: Canis lupus familiaris
Source: Gene Ontology annotations
Aspect: biological process
Evidence codes: IEA electronic annotation

Genes annotated directly: involved in, IEA (7):
- RAB31 (RAB31, member RAS oncogene family)
- MREG (melanoregulin)
- MCOLN1 (mucolipin TRP cation channel 1)
- SLC9A9 (solute carrier family 9 member A9)
- PIKFYVE (phosphoinositide kinase, FYVE-type zinc finger containing)
- RAB14 (RAB14, member RAS oncogene family)
- RAB32 (RAB32, member RAS oncogene family)

Further genes annotated to more specific terms (10):
- RAB39A (RAB39A, member RAS oncogene family)
- RAB7A (RAB7A, member RAS oncogene family)
- CORO1A (coronin 1A)
- SLC4A7 (solute carrier family 4 member 7)
- RAB20 (RAB20, member RAS oncogene family)
- ARL8B (ADP ribosylation factor like GTPase 8B)
- CLN3 (CLN3 lysosomal/endosomal transmembrane protein, battenin)
- RAB38 (RAB38, member RAS oncogene family)
- RAB7B (RAB7B, member RAS oncogene family)
- RAB29 (RAB29, member RAS oncogene family)

GO term: phagosome maturation
A process that is carried out at the cellular level which results in the arrangement of constituent parts of a phagosome within a cell. Phagosome maturation begins with endocytosis and formation of the early phagosome and ends with the formation of the hybrid organelle, the phagolysosome.
Identifier: GO:0090382
Parent terms: is a organelle organization
Child terms with annotated genes: phagolysosome assembly (11); phagosome acidification (4)
